Gene set: OVISE
Species: Homo sapiens
Database: Harmonizome dataset COSMIC Cell Line Gene CNV Profiles
Description: Human ovarian carcinoma cell line from clear cell adenocarcinoma. (BRENDA Tissue and Enzyme Source Ontology, BTO_0003498)
Set type: cell line
Association: gene-cell line associations by copy number variation of gene across cell lines
Measurement: copy number variation by microarray

High copy number (39):
DDX18, MARCO, CCDC93, EN1, CLASP1, TFCP2L1, RNU4ATAC, TSN, INSIG2, EPB41L5, C1QL2, TMEM177, C2orf76, STEAP3, TMEM185B, DBI, TMEM37, PTPN4, SCTR, SNORA70G, RAP1B, LOC100507250, NUP107, LRRC10, CPSF6,
MIR3913-1, CCT2, MIR1279, MIR3913-2, LYZ, YEATS4, SLC35E3, FRS2, MDM2, CPM, LOC100130075, INHBB, GLI2, RALB

Low copy number (5):
- USP17L4 (ubiquitin specific peptidase 17 like family member 4)
- FAM66B (family with sequence similarity 66 member B)
- ZNF705G (zinc finger protein 705G)
- ZNF705B (zinc finger protein 705B)
- CES1P1 (carboxylesterase 1 pseudogene 1)
